Organism: Mus musculus
Source: Gene Ontology annotations
Aspect: molecular function
Evidence codes: IEA electronic annotation; IPI physical interaction; ISO sequence orthology; ISS sequence or structural similarity

Genes annotated directly (15):
- Insr: enables, IEA; ISS; ISO
- Prkcz (protein kinase C, zeta): enables, IEA; ISO
- Grb2 (growth factor receptor bound protein 2): enables, ISO; IEA
- Zfp592 (zinc finger protein 592): enables, IPI with Irs2 PMID:9813005
- Insrr: enables, IEA
- Lonp1 (lon peptidase 1, mitochondrial): enables, IPI with Irs2 PMID:9813005
- Wdr6 (WD repeat domain 6): enables, ISO
- Pik3ca (phosphatidylinositol-4,5-bisphosphate 3-kinase catalytic subunit alpha): enables, IPI with Irs2 (has input Irs2) PMID:12486171; IPI with Irs1 (has input Irs1) PMID:12486171
- Ptpn11 (protein tyrosine phosphatase, non-receptor type 11): enables, ISO
- Prkcd (protein kinase C, delta): enables, IPI with UniProtKB:P35570 PMID:18285345
- Igf1r (insulin-like growth factor I receptor): enables, IEA; ISS; ISO
- Pik3cb (phosphatidylinositol-4,5-bisphosphate 3-kinase catalytic subunit beta): enables, IPI with Irs2 (has input Irs2) PMID:16625210; IPI with Irs1 (has input Irs1) PMID:16625210
- Pik3r1 (phosphoinositide-3-kinase regulatory subunit 1): enables, IPI with UniProtKB:P35568 PMID:16043515; ISO; IEA
- Nucleolin (nucleolin multifunctional protein): enables, IPI with Irs1 PMID:9813005; IPI with Irs2 PMID:9813005
- Jak2 (Janus kinase 2): enables, ISO; IEA

GO term: insulin receptor substrate binding
Binding to an insulin receptor substrate (IRS) protein, an adaptor protein that bind to the transphosphorylated insulin and insulin-like growth factor receptors, are themselves phosphorylated and in turn recruit SH2 domain-containing signaling molecules to form a productive signaling complex.
Identifier: GO:0043560
Synonyms: insulin receptor substrate [protein] binding; IRS [protein] binding; IRS binding
Parent terms: is a protein binding
